Gene set: bicuspid
Species: Homo sapiens
Database: Harmonizome dataset GeneRIF Biological Term Annotations
Set type: biological term
Association: gene-biological term associations from literature-supported statements describing functions of genes
Measurement: association by literature curation

Genes (15):
- ENG (endoglin)
- FBN1 (fibrillin 1)
- RB1 (RB transcriptional corepressor 1)
- NOTCH1 (notch receptor 1)
- NOS3 (nitric oxide synthase 3)
- HSPB1 (heat shock protein family B (small) member 1)
- AXIN1 (axin 1)
- SERPINA1 (serpin family A member 1)
- SIRT1 (sirtuin 1)
- MMP2 (matrix metallopeptidase 2)
- PDIA2 (protein disulfide isomerase family A member 2)
- AGER (advanced glycosylation end-product specific receptor)
- NFATC1 (nuclear factor of activated T cells 1)
- GATA5 (GATA binding protein 5)
- FN1 (fibronectin 1)
